SEC23B (Homo sapiens): relations recorded in curated interaction databases

SEC23B interacts with AAGAB (IntAct) [PMID 28877994]; AAK1 (IntAct) [PMID 28877994]; AASDHPPT (IntAct) [PMID 28877994]; ABLIM1 (IntAct) [PMID 28877994]; ACAA1 (IntAct) [PMID 28877994]; ACAT1 (IntAct) [PMID 28877994]; ACLY (IntAct) [PMID 28877994]; ACTC1 (IntAct) [PMID 28877994]; ACTG1 (IntAct) [PMID 28877994]; ACTL8 (IntAct) [PMID 28877994]; ACTN1 (IntAct) [PMID 28877994]; ACTN4 (IntAct) [PMID 28877994]; ACTR1A (IntAct) [PMID 28877994]; ACTR2 (IntAct) [PMID 28877994]; ACTR3 (IntAct) [PMID 28877994]; ADA (IntAct) [PMID 28877994]; ADD1 (IntAct) [PMID 28877994]; ADD3 (IntAct) [PMID 28877994]; ADRM1 (IntAct) [PMID 28877994]; AGO2 (IntAct) [PMID 28877994]; AHCY (IntAct) [PMID 28877994]; AHNAK (IntAct) [PMID 28877994]; AHSA1 (IntAct) [PMID 28877994]; AIMP1 (IntAct) [PMID 28877994]; AIMP2 (IntAct) [PMID 28877994].
SEC23B interacts with ALDOA (IntAct) [PMID 28877994]; ALK (IntAct/BioGRID) [PMID 35384245]; ALPG (IntAct) [PMID 28877994]; ALPI (IntAct) [PMID 28877994]; ALYREF (BioGRID) [PMID 35831314]; ANXA2 (IntAct) [PMID 28877994]; ANXA7 (IntAct) [PMID 28877994]; AP1B1 (IntAct) [PMID 28877994]; AP1G1 (IntAct) [PMID 28877994]; AP1M1 (IntAct) [PMID 28877994]; AP1M2 (IntAct) [PMID 28877994]; AP2A1 (IntAct) [PMID 28877994]; AP2A2 (IntAct) [PMID 28877994]; AP2B1 (IntAct) [PMID 28877994]; AP2M1 (IntAct) [PMID 28877994]; APOBEC3F (IntAct) [PMID 28877994]; APOE (IntAct) [PMID 28877994]; AR (BioGRID) [PMID 32814769]; ARFGAP1 (IntAct) [PMID 28877994]; ARPC1A (IntAct) [PMID 28877994]; ARPC1B (IntAct) [PMID 28877994]; ARPC2 (IntAct) [PMID 28877994]; ASH2L (IntAct) [PMID 28877994]; ATOH1 (BioGRID) [PMID 27542412]; ATP1A1 (IntAct) [PMID 28877994].
SEC23B interacts with ATP1B3 (IntAct) [PMID 28877994]; ATP6AP1 (IntAct) [PMID 28877994]; ATP6V0A1 (IntAct) [PMID 28877994]; ATP6V0D1 (IntAct) [PMID 28877994]; ATP6V1A (IntAct) [PMID 28877994]; ATP6V1C1 (IntAct) [PMID 28877994]; ATXN2L (IntAct) [PMID 28877994]; AURKA (IntAct) [PMID 28877994]; BAG5 (IntAct) [PMID 28877994]; BASP1 (IntAct) [PMID 28877994]; BET1 (IntAct/BioGRID) [PMID 29568061]; BIN1 (IntAct) [PMID 28877994]; BMP2K (IntAct) [PMID 28877994]; BOD1L1 (IntAct) [PMID 28877994]; BRCA1 (BioGRID) [PMID 26831064]; BST2 (IntAct) [PMID 28877994]; BTBD6 (BioGRID) [PMID 33961781]; BUB3 (IntAct) [PMID 28877994]; BZW1 (IntAct) [PMID 28877994]; C10orf88 (IntAct) [PMID 28877994]; C1QBP (IntAct) [PMID 28877994]; C1orf198 (IntAct) [PMID 28877994]; C1orf35 (IntAct) [PMID 28877994]; CADM1 (IntAct) [PMID 28877994]; CALCOCO1 (IntAct) [PMID 28877994].
SEC23B interacts with CALCOCO2 (IntAct) [PMID 28877994]; CALD1 (IntAct) [PMID 28877994]; CALR (IntAct) [PMID 28877994]; CAND1 (IntAct/BioGRID) [PMID 21145461]; CANX (IntAct/BioGRID) [PMID 29568061]; CAPRIN1 (IntAct) [PMID 28877994]; CAPZA1 (IntAct) [PMID 28877994]; CAPZA2 (IntAct) [PMID 28877994]; CASK (IntAct) [PMID 28877994]; CCAR2 (IntAct) [PMID 28877994]; CCDC6 (BioGRID) [PMID 35384245]; CCNF (BioGRID) [PMID 36114006]; CCNY (IntAct) [PMID 28877994]; CCT3 (IntAct) [PMID 28877994]; CCT5 (IntAct) [PMID 28877994]; CCT6A (IntAct) [PMID 28877994]; CCT8 (IntAct) [PMID 28877994]; CD274 (BioGRID) [PMID 32941674]; CD2AP (IntAct) [PMID 28877994]; CD55 (IntAct) [PMID 28877994]; CDCA3 (IntAct) [PMID 28877994]; CDH1 (IntAct) [PMID 28877994]; CEBPA (IntAct) [PMID 28877994]; CENPJ (IntAct/BioGRID) [PMID 26638075]; CFL1 (IntAct) [PMID 28877994].
SEC23B interacts with CFTR (IntAct/BioGRID) [PMID 26618866, 36012204]; CGN (IntAct) [PMID 28877994]; CHMP4B (IntAct) [PMID 28877994]; CHORDC1 (IntAct) [PMID 28877994]; CIAO1 (IntAct) [PMID 28877994]; CIAPIN1 (IntAct) [PMID 28877994]; CKAP4 (IntAct) [PMID 28877994]; CKB (IntAct) [PMID 28877994]; CLDND1 (IntAct) [PMID 28877994]; CLEC4D (BioGRID) [PMID 34709727]; CLEC4E (BioGRID) [PMID 34709727]; CLINT1 (IntAct) [PMID 28877994]; CLNS1A (IntAct) [PMID 28877994]; CLTA (IntAct/BioGRID) [PMID 28877994, 35271311]; CLTB (IntAct) [PMID 28877994]; CLTC (IntAct) [PMID 28877994]; CLU (IntAct) [PMID 28877994]; CMAS (IntAct) [PMID 28877994]; CNN2 (IntAct) [PMID 28877994]; CNN3 (IntAct) [PMID 28877994]; CNP (IntAct) [PMID 28877994]; CNTN4 (IntAct) [PMID 28877994]; COBL (IntAct) [PMID 28877994]; COBLL1 (IntAct) [PMID 28877994]; COPG1 (IntAct) [PMID 28877994].
SEC23B interacts with COPS3 (IntAct) [PMID 28877994]; COPS4 (IntAct) [PMID 28877994]; CORO1B (IntAct) [PMID 28877994]; CORO1C (IntAct) [PMID 28877994]; CPNE1 (IntAct) [PMID 28877994]; CPNE2 (BioGRID) [PMID 26344197]; CPSF3 (IntAct) [PMID 28877994]; CPSF7 (IntAct/BioGRID) [PMID 25416956]; CRACD (IntAct) [PMID 28877994]; CRKL (IntAct) [PMID 28877994]; CSNK1A1 (IntAct/BioGRID) [PMID 23455922, 28877994]; CSNK1D (IntAct) [PMID 28877994]; CSNK1G3 (IntAct) [PMID 28877994]; CSNK2A1 (IntAct) [PMID 28877994]; CTNNA1 (IntAct) [PMID 28877994]; CTNNB1 (IntAct) [PMID 28877994]; CTNND1 (IntAct) [PMID 28877994]; CTTN (IntAct) [PMID 28877994]; CUL3 (IntAct/BioGRID) [PMID 21145461, 35563538]; CUL4A (BioGRID) [PMID 32235678]; CXADR (IntAct) [PMID 28877994]; CXXC1 (IntAct) [PMID 28877994]; DAB2 (IntAct/BioGRID) [PMID 22323290, 28877994]; DBN1 (IntAct) [PMID 28877994]; DCAF7 (IntAct) [PMID 28877994].
SEC23B interacts with DCP1A (IntAct) [PMID 28877994]; DCP1B (IntAct) [PMID 28877994]; DCUN1D1 (BioGRID) [PMID 26344197]; DCUN1D3 (IntAct) [PMID 28877994]; DDOST (BioGRID) [PMID 35271311]; DDR2 (IntAct/BioGRID) [PMID 35384245]; DDX1 (IntAct) [PMID 28877994]; DDX17 (IntAct) [PMID 28877994]; DDX20 (IntAct) [PMID 28877994]; DDX21 (IntAct) [PMID 28877994]; DDX39B (BioGRID) [PMID 35973989]; DDX3X (IntAct) [PMID 28877994]; DDX41 (IntAct) [PMID 28877994]; DDX42 (IntAct) [PMID 28877994]; DDX5 (IntAct) [PMID 28877994]; DDX6 (IntAct) [PMID 28877994]; DENND1A (IntAct) [PMID 28877994]; DHCR7 (IntAct) [PMID 28877994]; DHPS (IntAct) [PMID 28877994]; DHX15 (IntAct) [PMID 28877994]; DICER1 (IntAct) [PMID 28877994]; DLG1 (IntAct) [PMID 28877994]; DLST (IntAct) [PMID 28877994]; DNAJA1 (IntAct) [PMID 28877994]; DNAJA2 (IntAct) [PMID 28877994].
SEC23B interacts with DNAJA3 (IntAct) [PMID 28877994]; DNAJB1 (IntAct) [PMID 28877994]; DNAJB11 (IntAct) [PMID 28877994]; DNAJB12 (IntAct) [PMID 28877994]; DNAJB2 (IntAct) [PMID 28877994]; DNMBP (IntAct) [PMID 28877994]; DPP4 (IntAct) [PMID 28877994]; DRG1 (IntAct) [PMID 28877994]; DSG2 (IntAct) [PMID 28877994]; DSP (IntAct) [PMID 28877994]; DTX2 (IntAct/BioGRID) [PMID 25416956]; EBAG9 (BioGRID) [PMID 34079125]; EDC3 (IntAct) [PMID 28877994]; EDC4 (IntAct) [PMID 28877994]; EEF1A1 (IntAct) [PMID 28877994]; EEF1D (IntAct) [PMID 28877994]; EEF1G (IntAct) [PMID 28877994]; EEF2 (IntAct) [PMID 28877994]; EFTUD2 (BioGRID) [PMID 28515276]; EGFR (IntAct/BioGRID) [PMID 35384245]; EGLN3 (IntAct/BioGRID) [PMID 26972000]; EHD1 (IntAct) [PMID 28877994]; EIF2S1 (IntAct) [PMID 28877994]; EIF3A (IntAct) [PMID 28877994]; EIF3B (IntAct) [PMID 28877994].
SEC23B interacts with EIF3D (IntAct) [PMID 28877994]; EIF3G (IntAct) [PMID 28877994]; EIF3H (IntAct) [PMID 28877994]; EIF3I (IntAct) [PMID 28877994]; EIF3J (IntAct) [PMID 28877994]; EIF3M (IntAct) [PMID 28877994]; EIF4A1 (IntAct) [PMID 28877994]; EIF4A3 (IntAct/BioGRID) [PMID 28877994, 33961781]; EIF4B (IntAct) [PMID 28877994]; EIF4ENIF1 (IntAct) [PMID 28877994]; ELAVL1 (IntAct) [PMID 28877994]; EMD (IntAct) [PMID 28877994]; EML4 (IntAct) [PMID 28877994]; EMP2 (IntAct) [PMID 28877994]; EPB41L1 (IntAct) [PMID 28877994]; EPB41L2 (IntAct) [PMID 28877994]; EPB41L5 (IntAct) [PMID 28877994]; EPCAM (IntAct) [PMID 28877994]; EPHA2 (IntAct/BioGRID) [PMID 35384245]; EPHA4 (IntAct/BioGRID) [PMID 35384245]; EPHA5 (IntAct/BioGRID) [PMID 35384245]; EPHA6 (IntAct/BioGRID) [PMID 35384245]; EPHA7 (IntAct/BioGRID) [PMID 35384245]; EPHA8 (IntAct/BioGRID) [PMID 35384245]; EPHB2 (IntAct/BioGRID) [PMID 35384245].
SEC23B interacts with EPHB6 (IntAct/BioGRID) [PMID 35384245]; EPN1 (IntAct) [PMID 28877994]; EPN3 (IntAct) [PMID 28877994]; EPRS1 (IntAct) [PMID 28877994]; EPS15 (IntAct) [PMID 28877994]; EPS15L1 (IntAct) [PMID 28877994]; EPS8L2 (IntAct) [PMID 28877994]; EPSTI1 (IntAct) [PMID 28877994]; ERAL1 (IntAct) [PMID 28877994]; ERBB2 (IntAct/BioGRID) [PMID 35384245]; ERLIN1 (IntAct) [PMID 28877994]; ERLIN2 (IntAct) [PMID 28877994]; ERP44 (IntAct) [PMID 28877994]; ESR2 (BioGRID) [PMID 29509190]; EXOSC7 (IntAct) [PMID 28877994]; EXOSC8 (IntAct) [PMID 28877994]; EZR (IntAct) [PMID 28877994]; FAM114A2 (BioGRID) [PMID 35831314]; FAM120C (BioGRID) [PMID 29395067]; FAM221A (IntAct) [PMID 28877994]; FAM83H (BioGRID) [PMID 33961781]; FARP1 (IntAct) [PMID 28877994]; FASN (IntAct) [PMID 28877994]; FATE1 (IntAct/BioGRID) [PMID 25416956]; FBXO22 (IntAct) [PMID 28877994].
SEC23B interacts with FBXW5 (BioGRID) [PMID 30596474]; FCHO2 (IntAct) [PMID 28877994]; FDFT1 (IntAct) [PMID 28877994]; FGFR1 (IntAct/BioGRID) [PMID 35384245]; FGFR4 (IntAct/BioGRID) [PMID 35384245]; FH (IntAct) [PMID 28877994]; FLII (IntAct) [PMID 28877994]; FLNA (IntAct) [PMID 28877994]; FLOT1 (IntAct) [PMID 28877994]; FLOT2 (IntAct) [PMID 28877994]; FLT4 (IntAct/BioGRID) [PMID 35384245]; FMNL2 (IntAct) [PMID 28877994]; FMR1 (IntAct) [PMID 28877994]; FN1 (IntAct/BioGRID) [PMID 19738201]; FN3K (IntAct) [PMID 28877994]; FOLR1 (IntAct) [PMID 28877994]; FURIN (BioGRID) [PMID 34709727]; FUS (IntAct) [PMID 28877994]; FXR1 (IntAct) [PMID 28877994]; FYCO1 (IntAct/BioGRID) [PMID 20562859]; G3BP1 (IntAct) [PMID 28877994]; G3BP2 (IntAct) [PMID 28877994]; GABARAP (IntAct) [PMID 20562859]; GABARAPL2 (IntAct) [PMID 20562859]; GAK (IntAct) [PMID 28877994].
SEC23B interacts with GALNT1 (BioGRID) [PMID 9472029]; GANAB (IntAct) [PMID 28877994]; GAPDH (IntAct) [PMID 28877994]; GARRE1 (BioGRID) [PMID 29395067]; GDI2 (IntAct) [PMID 28877994]; GEMIN2 (IntAct) [PMID 28877994]; GEMIN4 (IntAct) [PMID 28877994]; GEMIN5 (IntAct) [PMID 28877994]; GEMIN8 (IntAct) [PMID 28877994]; GGA2 (BioGRID) [PMID 31076515]; GGH (IntAct) [PMID 28877994]; GIPC1 (IntAct) [PMID 28877994]; GJA1 (IntAct) [PMID 28877994]; GLDC (IntAct/BioGRID) [PMID 28877994, 34244482]; GLG1 (IntAct) [PMID 28877994]; GLRX3 (IntAct) [PMID 28877994]; GNA11 (IntAct) [PMID 28877994]; GNA13 (IntAct) [PMID 28877994]; GNAI2 (IntAct) [PMID 28877994]; GNAI3 (IntAct) [PMID 28877994]; GNAQ (IntAct) [PMID 28877994]; GNAS (IntAct) [PMID 28877994]; GNB1 (IntAct) [PMID 28877994]; GNB2 (IntAct) [PMID 28877994]; GNPDA1 (IntAct) [PMID 28877994].
SEC23B interacts with GPC1 (IntAct) [PMID 28877994]; GPC3 (IntAct) [PMID 28877994]; GPRC5A (IntAct) [PMID 28877994]; GPRC5C (IntAct) [PMID 28877994]; GRB10 (IntAct/BioGRID) [PMID 31980649]; GRB2 (IntAct/BioGRID) [PMID 31980649]; GSN (IntAct) [PMID 28877994]; GTF2I (IntAct) [PMID 28877994]; GULP1 (IntAct) [PMID 28877994]; H1-2 (IntAct) [PMID 28877994]; H1-5 (IntAct) [PMID 28877994]; HADHA (IntAct) [PMID 28877994]; HADHB (IntAct) [PMID 28877994]; HCFC1 (IntAct) [PMID 28877994]; HDGFL3 (BioGRID) [PMID 35831314]; HDLBP (IntAct) [PMID 28877994]; HELZ (IntAct) [PMID 28877994]; HIP1 (IntAct) [PMID 28877994]; HLA-A (IntAct) [PMID 28877994]; HNRNPA0 (IntAct) [PMID 28877994]; HNRNPA1 (IntAct) [PMID 28877994]; HNRNPA2B1 (IntAct) [PMID 28877994]; HNRNPA3 (IntAct) [PMID 28877994]; HNRNPAB (IntAct) [PMID 28877994]; HNRNPC (IntAct) [PMID 28877994].
SEC23B interacts with HNRNPD (IntAct) [PMID 28877994]; HNRNPDL (IntAct) [PMID 28877994]; HNRNPF (IntAct) [PMID 28877994]; HNRNPH3 (IntAct) [PMID 28877994]; HNRNPK (IntAct) [PMID 28877994]; HNRNPL (IntAct) [PMID 28877994]; HNRNPM (IntAct) [PMID 28877994]; HOXA3 (IntAct/BioGRID) [PMID 21516116, 25416956]; HROB (BioGRID) [PMID 32528060]; HSD17B4 (IntAct) [PMID 28877994]; HSDL2 (IntAct) [PMID 28877994]; HSP90AA1 (IntAct) [PMID 28877994]; HSP90AB1 (IntAct) [PMID 28877994]; HSP90B1 (IntAct) [PMID 28877994]; HSPA1A (IntAct) [PMID 28877994]; HSPA1B (IntAct) [PMID 28877994]; HSPA5 (IntAct) [PMID 28877994]; HSPA8 (IntAct) [PMID 28877994]; HSPA9 (IntAct) [PMID 28877994]; HSPBP1 (IntAct) [PMID 28877994]; HSPD1 (IntAct) [PMID 28877994]; HSPH1 (IntAct) [PMID 28877994]; HTT (IntAct) [PMID 32814053]; HULC (BioGRID) [PMID 32572027]; HYCC1 (IntAct) [PMID 28877994].
SEC23B interacts with IARS1 (IntAct) [PMID 28877994]; IDH1 (IntAct) [PMID 28877994]; IFITM1 (BioGRID) [PMID 34709727]; IFITM3 (BioGRID) [PMID 34709727]; IGF1R (IntAct/BioGRID) [PMID 35384245]; IGF2BP1 (IntAct) [PMID 28877994]; IGF2BP2 (IntAct) [PMID 28877994]; IGF2BP3 (IntAct) [PMID 28877994]; IKBKE (IntAct) [PMID 17353931]; ILF2 (IntAct) [PMID 28877994]; INPP5A (IntAct) [PMID 28877994]; INSR (IntAct/BioGRID) [PMID 35384245]; IQGAP1 (IntAct) [PMID 28877994]; ITGB1 (BioGRID) [PMID 31076515]; ITM2B (IntAct) [PMID 28877994]; JMJD6 (IntAct) [PMID 24498420]; JUP (IntAct) [PMID 28877994]; KCNJ10 (BioGRID) [PMID 26186194]; KCNJ2 (IntAct) [PMID 32541000]; KCTD3 (IntAct) [PMID 28877994]; KDELR1 (BioGRID) [PMID 9472029]; KHDRBS1 (IntAct) [PMID 28877994]; KHSRP (IntAct) [PMID 28877994]; KIF14 (BioGRID) [PMID 31586073]; KIF5B (IntAct) [PMID 28877994].
SEC23B interacts with KIN (IntAct) [PMID 28877994]; KLHL12 (BioGRID) [PMID 27716508, 35120648]; KPNA1 (IntAct) [PMID 28877994]; KPNA3 (IntAct) [PMID 28877994]; KPNB1 (IntAct) [PMID 28877994]; LACTB (IntAct) [PMID 28877994]; LAD1 (IntAct) [PMID 28877994]; LARP1 (IntAct) [PMID 28877994]; LASP1 (IntAct) [PMID 28877994]; LDHA (IntAct) [PMID 28877994]; LDHB (IntAct) [PMID 28877994]; LGALS8 (IntAct) [PMID 28877994]; LGALS9 (BioGRID) [PMID 31995728]; LIMA1 (IntAct) [PMID 28877994]; LIMCH1 (IntAct) [PMID 28877994]; LMNA (IntAct) [PMID 28877994]; LMNB1 (IntAct) [PMID 28877994]; LMO7 (IntAct) [PMID 28877994]; LRPAP1 (IntAct) [PMID 28877994]; LRPPRC (IntAct) [PMID 28877994]; LRRC59 (IntAct) [PMID 28877994]; LRRK2 (IntAct) [PMID 31046837]; LSM11 (IntAct) [PMID 28877994]; LSM14A (IntAct) [PMID 28877994]; LUZP1 (IntAct) [PMID 28877994].
SEC23B interacts with LZTS2 (BioGRID) [PMID 29395067]; MALSU1 (IntAct) [PMID 28877994]; MAN2A1 (BioGRID) [PMID 9472029]; MAP4 (IntAct) [PMID 28877994]; MAP7D2 (IntAct) [PMID 28877994]; MAPK1 (IntAct) [PMID 28877994]; MAPK14 (IntAct) [PMID 28877994]; MARCKS (IntAct) [PMID 28877994]; MARCKSL1 (IntAct) [PMID 28877994]; MATR3 (IntAct) [PMID 28877994]; MCM2 (BioGRID) [PMID 25963833]; MCM3 (IntAct) [PMID 28877994]; MCM5 (IntAct) [PMID 28877994]; MDH1 (IntAct) [PMID 28877994]; MDH2 (IntAct) [PMID 28877994]; MED4 (IntAct) [PMID 28877994]; MFGE8 (IntAct) [PMID 28877994]; MICALL1 (IntAct) [PMID 28877994]; MISP (IntAct) [PMID 28877994]; MOCOS (IntAct) [PMID 28877994]; MOV10 (IntAct) [PMID 28877994]; MPRIP (IntAct) [PMID 28877994]; MSI2 (IntAct) [PMID 28877994]; MTUS1 (IntAct) [PMID 28877994]; MTUS2 (IntAct) [PMID 28877994].
SEC23B interacts with MUSK (IntAct/BioGRID) [PMID 35384245]; MVP (IntAct) [PMID 28877994]; MYC (BioGRID) [PMID 35013218]; MYCN (BioGRID) [PMID 35013218]; MYH9 (IntAct) [PMID 28877994]; MYL12B (IntAct) [PMID 28877994]; MYL6 (IntAct) [PMID 28877994]; MYLK (IntAct/BioGRID) [PMID 32707033]; MYO18A (IntAct) [PMID 28877994]; MYO1B (IntAct) [PMID 28877994]; MYO1D (IntAct) [PMID 28877994]; MYO6 (IntAct) [PMID 28877994]; MYOF (IntAct) [PMID 28877994]; NACA (IntAct) [PMID 28877994]; NAGK (IntAct) [PMID 28877994]; NAP1L1 (IntAct) [PMID 28877994]; NAPA (IntAct) [PMID 28877994]; NAPG (IntAct) [PMID 28877994]; NBR1 (BioGRID) [PMID 33545068]; NCBP1 (IntAct) [PMID 28877994]; NCL (IntAct) [PMID 28877994]; NDE1 (IntAct) [PMID 28877994]; NDUFS2 (IntAct) [PMID 28877994]; NECAP1 (IntAct) [PMID 28877994]; NF2 (BioGRID) [PMID 26549023].
SEC23B interacts with NHERF2 (IntAct) [PMID 28877994]; NPM1 (IntAct) [PMID 28877994]; NR2C2 (BioGRID) [PMID 30463901]; NSF (IntAct) [PMID 28877994]; NTRK1 (IntAct/BioGRID) [PMID 25921289, 35384245]; NTRK2 (IntAct/BioGRID) [PMID 35384245]; NTRK3 (IntAct/BioGRID) [PMID 35384245]; NUDC (IntAct) [PMID 28877994]; NUFIP2 (IntAct) [PMID 28877994]; NUMB (IntAct) [PMID 28877994]; NWD1 (IntAct) [PMID 28877994]; OAS1 (IntAct) [PMID 28877994]; OAT (IntAct) [PMID 28877994]; OCLN (IntAct) [PMID 28877994]; OCRL (IntAct) [PMID 28877994]; OGT (IntAct) [PMID 28877994]; OLA1 (IntAct) [PMID 28877994]; OSBPL8 (IntAct) [PMID 28877994]; OST4 (BioGRID) [PMID 35271311]; OTULINL (BioGRID) [PMID 31056421]; P4HB (IntAct) [PMID 28877994]; PA2G4 (IntAct) [PMID 28877994]; PABPC1 (IntAct) [PMID 28877994]; PACSIN2 (IntAct) [PMID 28877994]; PAICS (IntAct) [PMID 28877994].
SEC23B interacts with PALM (IntAct) [PMID 28877994]; PALM2AKAP2 (IntAct) [PMID 28877994]; PALM3 (IntAct) [PMID 28877994]; PALS1 (IntAct) [PMID 28877994]; PATL1 (IntAct/BioGRID) [PMID 28877994, 29395067]; PAWR (IntAct) [PMID 28877994]; PBXIP1 (IntAct) [PMID 28877994]; PCBP1 (IntAct) [PMID 28877994]; PCBP2 (IntAct) [PMID 28877994]; PCM1 (BioGRID) [PMID 35384245]; PCNA (IntAct) [PMID 28877994]; PCYT1A (IntAct) [PMID 28877994]; PDGFRA (IntAct/BioGRID) [PMID 35384245]; PDHA1 (IntAct) [PMID 28877994]; PDLIM1 (IntAct) [PMID 28877994]; PDLIM2 (IntAct) [PMID 28877994]; PGD (IntAct) [PMID 28877994]; PGK1 (IntAct) [PMID 28877994]; PHB1 (BioGRID) [PMID 27025967]; PHB2 (IntAct) [PMID 28877994]; PHGDH (IntAct) [PMID 28877994]; PICALM (IntAct) [PMID 28877994]; PIH1D1 (BioGRID) [PMID 28515276]; PIK3C2A (IntAct) [PMID 28877994]; PLBD1 (IntAct) [PMID 28877994].
SEC23B interacts with PLEKHA3 (BioGRID) [PMID 33961781]; PLEKHA4 (BioGRID) [PMID 31091453]; PLEKHA7 (IntAct) [PMID 28877994]; PLEKHG3 (IntAct) [PMID 28877994]; PLIN3 (IntAct) [PMID 28877994]; PLS1 (IntAct) [PMID 28877994]; PLS3 (IntAct) [PMID 28877994]; PNN (IntAct) [PMID 28877994]; POLDIP2 (IntAct) [PMID 28877994]; PON2 (IntAct) [PMID 28877994]; POTEE (IntAct) [PMID 28877994]; PPA1 (IntAct) [PMID 28877994]; PPL (IntAct) [PMID 28877994]; PPME1 (IntAct) [PMID 28877994]; PPP1CA (IntAct) [PMID 28877994]; PPP1CB (IntAct) [PMID 28877994]; PPP1R12A (IntAct) [PMID 28877994]; PPP1R9B (IntAct) [PMID 28877994]; PPP2CB (IntAct) [PMID 28877994]; PPP2R1A (IntAct) [PMID 28877994]; PRKACA (IntAct) [PMID 28877994]; PRKAG1 (IntAct) [PMID 28877994]; PRKN (BioGRID) [PMID 35256949, 35509820]; PRMT1 (IntAct) [PMID 28877994]; PRMT5 (IntAct) [PMID 28877994].
SEC23B interacts with PROCR (IntAct) [PMID 28877994]; PRPSAP2 (IntAct) [PMID 28877994]; PRRC1 (IntAct/BioGRID) [PMID 21516116, 25416956]; PRSS8 (IntAct) [PMID 28877994]; PSIP1 (BioGRID) [PMID 35831314]; PSMC5 (IntAct) [PMID 28877994]; PSMC6 (IntAct) [PMID 28877994]; PSMD11 (IntAct) [PMID 28877994]; PSMD13 (IntAct) [PMID 28877994]; PSMD6 (IntAct) [PMID 28877994]; PSMD7 (IntAct) [PMID 28877994]; PTBP1 (IntAct) [PMID 28877994]; PTPN1 (BioGRID) [PMID 32877691]; PURA (IntAct) [PMID 28877994]; PXN (BioGRID) [PMID 22863883]; QARS1 (IntAct) [PMID 28877994]; QPRT (IntAct) [PMID 28877994]; RAE1 (IntAct) [PMID 28877994]; RAF1 (IntAct) [PMID 37045861]; RAI14 (IntAct) [PMID 28877994]; RALBP1 (IntAct) [PMID 28877994]; RALY (IntAct) [PMID 28877994]; RARS1 (IntAct) [PMID 28877994]; RBBP5 (IntAct) [PMID 28877994]; RBM4 (IntAct) [PMID 28877994].
SEC23B interacts with RCN1 (IntAct) [PMID 28877994]; RDX (IntAct) [PMID 28877994]; RECQL4 (BioGRID) [PMID 29229926]; REPS1 (IntAct) [PMID 28877994]; RET (IntAct/BioGRID) [PMID 35384245]; RFC4 (IntAct) [PMID 28877994]; RIGI (BioGRID) [PMID 32513696]; RIN1 (IntAct/BioGRID) [PMID 32296183]; RNH1 (IntAct) [PMID 28877994]; ROR2 (IntAct/BioGRID) [PMID 35384245]; RP2 (IntAct) [PMID 28877994]; RPL4 (IntAct) [PMID 28877994]; RPL5 (IntAct) [PMID 28877994]; RPL6 (IntAct) [PMID 28877994]; RPLP0 (IntAct) [PMID 28877994]; RPN1 (IntAct) [PMID 28877994]; RPRD1B (IntAct) [PMID 28877994]; RPS27A (BioGRID) [PMID 33753724]; RPSA (IntAct) [PMID 28877994]; RRBP1 (IntAct) [PMID 28877994]; RSPRY1 (IntAct) [PMID 28877994]; RTF2 (IntAct) [PMID 28877994]; RUBCNL (IntAct/BioGRID) [PMID 28514442, 33961781]; SAFB (IntAct) [PMID 28877994]; SAR1A (BioGRID) [PMID 30596474, 35844135].
SEC23B interacts with SAR1B (BioGRID) [PMID 35844135]; SDC4 (IntAct) [PMID 28877994]; SEC13 (IntAct/BioGRID) [PMID 26344197, 28877994, 30596474]; SEC16A (IntAct/BioGRID) [PMID 26496610, 30596474, 33961781]; SEC23A (IntAct/BioGRID) [PMID 26344197, 28877994, 32296183, 33961781]; SEC23IP (BioGRID) [PMID 33961781]; SEC24A (BioGRID) [PMID 26344197, 30596474, 33961781, 35271311]; SEC24B (BioGRID) [PMID 22939629, 26344197, 30596474, 33961781, 35271311]; SEC24C (IntAct/BioGRID/HPRD) [PMID 16189514, 22863883, 26344197, 28877994, 30596474, 31515488 and 2 more]; SEC24D (IntAct/BioGRID/HPRD) [PMID 16189514, 21516116, 25416956, 26344197, 30596474, 31515488 and 3 more]; SEC31A (BioGRID) [PMID 26344197, 27716508, 30596474]; SEH1L (IntAct) [PMID 28877994]; SEMA7A (IntAct) [PMID 28877994]; SEPHS1 (IntAct) [PMID 28877994]; SEPTIN2 (IntAct) [PMID 28877994]; SEPTIN7 (IntAct) [PMID 28877994]; SERPINB1 (IntAct) [PMID 28877994]; SERPINH1 (IntAct) [PMID 28877994]; SET (IntAct) [PMID 28877994]; SETD1A (IntAct) [PMID 28877994]; SF1 (IntAct) [PMID 28877994]; SFPQ (IntAct) [PMID 28877994]; SGF29 (IntAct) [PMID 28877994]; SGTA (IntAct) [PMID 28877994]; SH3GL1 (IntAct) [PMID 28877994].
SEC23B interacts with SH3KBP1 (IntAct) [PMID 28877994]; SHKBP1 (IntAct) [PMID 28877994]; SIPA1L3 (IntAct) [PMID 28877994]; SIRT7 (BioGRID) [PMID 22586326]; SKP1 (BioGRID) [PMID 30596474]; SLBP (IntAct) [PMID 28877994]; SLC25A35 (BioGRID) [PMID 26186194]; SLC25A46 (BioGRID) [PMID 32877691]; SLC2A1 (IntAct) [PMID 28877994]; SLC2A3 (IntAct) [PMID 28877994]; SLC3A2 (IntAct) [PMID 28877994]; SMAP2 (BioGRID) [PMID 29395067]; SMN1 (IntAct) [PMID 28877994]; SMN2 (IntAct) [PMID 28877994]; SMPDL3B (IntAct) [PMID 28877994]; SMTN (IntAct) [PMID 28877994]; SNRNP70 (IntAct) [PMID 28877994]; SNRPC (IntAct/BioGRID) [PMID 32296183]; SNW1 (IntAct/BioGRID) [PMID 20467437, 28877994]; SNX27 (BioGRID) [PMID 34315543]; SNX9 (IntAct) [PMID 28877994]; SORBS1 (IntAct) [PMID 28877994]; SORBS2 (IntAct) [PMID 28877994]; SORBS3 (IntAct) [PMID 28877994]; SORD (IntAct) [PMID 28877994].
SEC23B interacts with SPECC1 (IntAct) [PMID 28877994]; SPECC1L (IntAct) [PMID 28877994]; SPINT1 (IntAct) [PMID 28877994]; SPTAN1 (IntAct) [PMID 28877994]; SPTBN1 (IntAct) [PMID 28877994]; SQSTM1 (IntAct) [PMID 28877994]; SRA1 (BioGRID) [PMID 33961781]; SRC (IntAct) [PMID 28877994]; SRPK1 (IntAct/BioGRID) [PMID 23602568]; SRPK2 (IntAct/BioGRID) [PMID 23602568]; SRRM2 (IntAct) [PMID 28877994]; SRRT (IntAct) [PMID 28877994]; SRSF3 (BioGRID) [PMID 22939629]; SSB (IntAct) [PMID 28877994]; SSR1 (IntAct) [PMID 28877994]; ST7 (BioGRID) [PMID 29395067]; STARD10 (IntAct) [PMID 28877994]; STAT4 (IntAct/BioGRID) [PMID 35140242]; STIL (IntAct/BioGRID) [PMID 26638075]; STOML2 (IntAct) [PMID 28877994]; STON2 (IntAct) [PMID 28877994]; STRAP (IntAct) [PMID 28877994]; STT3B (BioGRID) [PMID 35271311]; STUB1 (IntAct) [PMID 28877994]; STX3 (IntAct) [PMID 28877994].
SEC23B interacts with STYK1 (IntAct/BioGRID) [PMID 35384245]; SUGP1 (IntAct) [PMID 28877994]; SUGT1 (IntAct) [PMID 28877994]; SUMO2 (BioGRID) [PMID 26344197]; SUMO3 (BioGRID) [PMID 26344197]; SYK (BioGRID) [PMID 22267732]; SYNCRIP (IntAct) [PMID 28877994]; SYNE4 (IntAct/BioGRID) [PMID 25416956]; SYNJ1 (IntAct) [PMID 28877994]; SYNPO (IntAct) [PMID 28877994]; TAF1 (BIND) [PMID 12808131]; TALDO1 (IntAct) [PMID 28877994]; TARDBP (IntAct) [PMID 28877994]; TBC1D2 (IntAct) [PMID 28877994]; TBC1D4 (IntAct) [PMID 28877994]; TBL1XR1 (IntAct) [PMID 28877994]; TBL2 (IntAct) [PMID 28877994]; TCEA1 (IntAct) [PMID 28877994]; TCOF1 (IntAct) [PMID 28877994]; TFG (IntAct) [PMID 28877994]; TFRC (IntAct) [PMID 28877994]; TGOLN2 (IntAct/BioGRID) [PMID 29568061]; THG1L (IntAct) [PMID 28877994]; THOC6 (IntAct) [PMID 28877994]; TIMM50 (IntAct) [PMID 28877994].
SEC23B interacts with TJP1 (IntAct) [PMID 28877994]; TJP2 (IntAct) [PMID 28877994]; TJP3 (IntAct) [PMID 28877994]; TMED1 (BioGRID) [PMID 9472029]; TMED10 (BioGRID) [PMID 9472029]; TMED2 (BioGRID) [PMID 9472029]; TMED9 (BioGRID) [PMID 9472029]; TMEM17 (IntAct/BioGRID) [PMID 26638075]; TMEM216 (IntAct/BioGRID) [PMID 26638075]; TMEM43 (IntAct) [PMID 28877994]; TMOD1 (IntAct) [PMID 28877994]; TMOD3 (IntAct) [PMID 28877994]; TMPO (IntAct) [PMID 28877994]; TMPRSS11B (BioGRID) [PMID 34709727]; TMPRSS2 (BioGRID) [PMID 34709727]; TNIP2 (BioGRID) [PMID 27609421]; TNKS1BP1 (IntAct) [PMID 28877994]; TNRC6A (IntAct/BioGRID) [PMID 28877994, 29395067]; TNRC6B (IntAct/BioGRID) [PMID 28877994, 29395067]; TNRC6C (BioGRID) [PMID 29395067]; TOM1 (IntAct) [PMID 28877994]; TOMM40 (IntAct) [PMID 28877994]; TOP3B (BioGRID) [PMID 34709727]; TPM1 (IntAct) [PMID 28877994]; TRIM25 (BioGRID) [PMID 29117863].
SEC23B interacts with TRIM28 (IntAct/BioGRID) [PMID 28877994, 29955894]; TRIM55 (IntAct/BioGRID) [PMID 31391242]; TRIM63 (BioGRID) [PMID 31391242]; TRIM67 (BioGRID) [PMID 36215168]; TRIOBP (IntAct) [PMID 28877994]; TUBA1B (IntAct) [PMID 28877994]; TUFM (IntAct) [PMID 28877994]; TWF1 (IntAct) [PMID 28877994]; TWF2 (IntAct) [PMID 28877994]; UACA (IntAct) [PMID 28877994]; UBA52 (BioGRID) [PMID 33753724]; UBB (IntAct/BioGRID) [PMID 28877994, 33753724]; UBC (BioGRID) [PMID 33753724]; UBQLN2 (BioGRID) [PMID 33277362]; UBXN1 (IntAct) [PMID 28877994]; UGT1A1 (BioGRID) [PMID 9472029]; UNC45A (IntAct) [PMID 28877994]; USP5 (IntAct) [PMID 28877994]; USP7 (IntAct) [PMID 28877994]; VCL (IntAct) [PMID 28877994]; VCP (IntAct) [PMID 28877994]; VIL1 (IntAct) [PMID 28877994]; VIRMA (BioGRID) [PMID 29507755]; VPS26A (IntAct) [PMID 28877994]; VPS37B (IntAct) [PMID 28877994].
SEC23B interacts with VTA1 (IntAct) [PMID 28877994]; WDR1 (IntAct) [PMID 28877994]; WDR18 (IntAct) [PMID 28877994]; WDR5 (IntAct) [PMID 28877994]; WDR77 (IntAct) [PMID 28877994]; WDR82 (IntAct) [PMID 28877994]; XPO1 (BioGRID) [PMID 26673895]; XRCC1 (IntAct) [PMID 28877994]; XRCC5 (IntAct) [PMID 28877994]; XRCC6 (IntAct) [PMID 28877994]; XRN1 (IntAct) [PMID 28877994]; XRN2 (IntAct) [PMID 28877994]; YAP1 (IntAct) [PMID 28877994]; YBX1 (IntAct) [PMID 28877994]; YES1 (IntAct) [PMID 28877994]; YWHAB (IntAct/BioGRID) [PMID 36931259]; YWHAE (IntAct/BioGRID) [PMID 28877994, 36931259]; YWHAG (IntAct/BioGRID) [PMID 36931259]; YWHAH (IntAct/BioGRID) [PMID 36931259]; YWHAQ (IntAct/BioGRID) [PMID 36931259]; ZBED1 (IntAct) [PMID 28877994]; ZCCHC3 (IntAct) [PMID 28877994]; ZNF703 (IntAct) [PMID 28877994]; ZRANB1 (BioGRID) [PMID 35944360]; ZYX (BioGRID) [PMID 22863883].